# positive regulation of presynaptic membrane organization (GO:1901631)

Organism: Mus musculus
Source: miEAA, GO Annotations indirect mature

microRNAs (4):
- mmu-miR-1195
- mmu-miR-3089-5p
- mmu-miR-546
- mmu-miR-713
